# GO0051393 alpha actinin binding

Organism: Rattus norvegicus
Source: miEAA, miRWalk GO mature

microRNAs (3):
rno-miR-124-3p, rno-miR-29b-3p, rno-miR-328a-3p
